Gene set: HOXB8
Species: Homo sapiens
Database: Harmonizome dataset Pathway Commons Protein-Protein Interactions
Description: homeobox B8. This gene is a member of the Antp homeobox family and encodes a nuclear protein with a homeobox DNA-binding domain. It is included in a cluster of homeobox B genes located on chromosome 17. The encoded protein functions as a sequence-specific transcription factor that is involved in development. Increased expression of this gene is associated with colorectal cancer. Mice that have had the murine ortholog of this gene knocked out exhibit an excessive pathologic grooming behavior. This behavior is similar to the behavior of humans suffering from the obsessive-compulsive spectrum disorder trichotillomania. [provided by RefSeq, Jul 2008] (NCBI Entrez Gene Database, 3218)
Link: http://www.ncbi.nlm.nih.gov/gene/3218
Set type: interacting protein
Association: protein-protein associations from low-throughput or high-throughput protein-protein interaction data
Measurement: association by data aggregation

Genes (5):
- PBX2 (PBX homeobox 2)
- MEIS1 (Meis homeobox 1)
- MEIS2 (Meis homeobox 2)
- PBX1 (PBX homeobox 1)
- PBX3 (PBX homeobox 3)
